Organism: Homo sapiens
Source: miEAA, GO Annotations indirect mature

microRNAs (1):
hsa-miR-21-5p

microRNA set: regulation of adenylate cyclase-activating G protein-coupled receptor signaling pathway (GO:0106070)
